# NKX6-3

Organism: Homo sapiens
Source: Harmonizome dataset JASPAR Predicted Human Transcription Factor Targets 2025
Set type: transcription factor
Association: target gene-transcription factor associations predicted using known transcription factor binding site motifs
Measurement: association by computational motif search

Genes (1319):
TMEM225B, H4C15, AKAP17A, GYG2, DDI2, OR2T5, GPR65, CLEC1B, OR4F15, FCRLB, OR8U1, NNT, P2RY13, OR8I2, OR52J3, SLC9A4, OR10G7, LYRM9, GABRA1, COPS2, OR5AL1, SPINT4, GPX2, MAPRE2, C8A,
MIURF, GRID2, APOD, MARCHF7, RBMX, KRTAP3-2, SPTA1, OR4M2B, CDC14A, SPANXA2, ACSM3, OPN3, SNRPN, GABRR3, KCNJ2, COL4A2, DMTF1, OR5W2, OR6C2, LIPI, KCNMB3, LRRC69, CRIPTO3, NUBPL, PRR20E,
EYS, MYH4, RPE65, CYB5R4, TAFA2, ZRANB1, CLDN24, HYAL4, OR4N5, AGR3, TMEM178A, FUBP3, PMEL, CATSPERB, NR2F2, ATP6V0D2, ENAM, KRT28, PGAP4, HSFY2, MSR1, NPFFR2, LOC100996750, SGMS2, SPAG6,
MNAT1, DMRTA1, CDK8, LYZL4, GLMN, RUNX1, RBP3, FOXG1, GIMAP2, FGB, KRTAP4-9, KIF20B, VCX3B, UGT3A1, ATF7IP, COPS5, KRT20, FCER1A, OR4K17, HINT3, OR5L1, OR5K4, GRWD1, TFAP2B, TAX1BP1,
TGFBR1, SLC39A12, DEUP1, ADAM18, FAM9B, LRRC39, AKAP9, OR4K5, PDE11A, DUSP28, DAZL, EPYC, S1PR1, MGAM, DEFB112, OR5T2, POLR1B, PCDHGA5, LRRC19, OR5H15, GALNT15, UBN2, KRT32, SEMA3A, MUC15,
TPH2, GPR141, SYCE1L, ZP4, RNASE3, DHRS9, ADH7, ERCC1, COX7A2, CCDC81, INPP1, KNL1, OR6P1, LIPN, BUB1B-PAK6, ZEB1, SLCO1B3, GMNC, MEF2C, ANGPTL3, DDX3Y, ZFP37, OR4Q3, KCNF1, GPR4,
IMPG1, THEMIS, OR2A7, NR2F1, LECT2, RGS21, SLC25A16, KRT35, PLN, TRIM6-TRIM34, DSG4, POLR3E, PAPPA2, AKR1E2, MFSD11, EFCAB11, TDP1, KYAT1, ETFBKMT, CYLC2, OR4Q2, H3C7, TRAFD1, OR4C16, STEAP2,
TMEM106B, TMOD1, CCR2, RNF20, MYCN, KDM3A, MEI4, TRIM49D2, DDAH1, PPP1R2C, TOM1L1, UCHL1, NEBL, OTOL1, LYG1, PCDHA4, DRC8, RNASE12, ZNF596, OR5AR1, NPIPB3, NPIPB4, CSTF3, IL23R, MRPS35,
KLF7, ZNF268, CSF1, TOX4, SHPRH, OR52E1, TRO, KLRC4, DTX3L, MLH3, MSH5, ERC2, JHY, P2RY12, ZKSCAN2, TCP11, OR4C12, NT5C1B-RDH14, BMP4, GPRC6A, PPP4R4, EFCAB3, RGMB, PPIAL4E, IMMP1L,
KERA, MUC13, BCS1L, CCDC152, PCDHA5, USP53, PCDHB13, PCDHA6, PTRH2, MMP1, DORIP1, FASTKD1, NSUN3, PCDHB11, SCN3A, MSTN, IAH1, LMOD3, PGM1, CLEC2D, LGSN, OR2C3, ANKUB1, RGS18, EHHADH,
MPP2, LEKR1, LGALS3, TM9SF4, LYRM1, RAB9B, FMC1-LUC7L2, SSU72L5, TUBGCP4, MACROH2A2, ZNF124, TACC1, RPS27L, MYPN, ZNF24, GPC3, ARMCX5, DNM3, CCDC198, ZNF18, PCDHGA3, GPHRA, OR52A5, OR51M1, GOLGA6C,
GOLGA6B, ZNF727, SMCP, TRIM39-RPP21, RAB33B, KRT39, HTR2A, PCDHB16, ADPRH, OR4M1, RPH3A, OR4K2, CDCA4, GOLGA8T, GOLGA8H, GOLGA8J, SPATA17, PCDHGC3, DSCAM, VEGFD, URB1, PI3, TMEM74, DDC, UBE2E3,
ENPP4, PA2G4, OR4C45, CASD1, NIPAL4, HPGDS, ETDB, OR12D3, TMPRSS4, TSFM, SEC24C, NPVF, BPNT1, TTC39C, IFNA14, MYOM2, MCU, ANGPTL5, CCL22, OMD, OR10AG1, MICAL2, ACSS3, ADGRL2, IDS,
TEK, MMP7, SSU72L6, BPIFA3, SPATA31G1, APOL3, OR51B2, PSMA6, LOXL2, SCTR, IFNA8, KYNU, ZNF300, OR6C75, SPANXA1, POU6F2, OR51G2, PCDHGB3, SPDEF, ARTN, DPH6, LYZL6, RCAN2, AKAP1, TRPC5OS,
SLC68A1, OR14L1, FFAR4, EQTN, RIOK2, VCX, CPA5, CD180, TRPS1, TAAR2, CRISP2, ICOS, IL2, UBE2A, GSTO1, NOX4, SPRR1A, MAGEB1, SCN8A, PSMD6, CRNKL1, SMIM31, KCNK18, SUGCT, HADH,
CCDC82, JRKL, LILRB1, RPS6KC1, GLIPR1, SLF1, FAM47E-STBD1, KRTAP20-2, CNTNAP4, RHOJ, PCDHGC4, OR4C13, KCNH5, GABRA6, CFH, PROSER2, FAM216A, AFF1, OR5H1, KRTAP13-3, PCDHA10, OR51A7, MBD3L2B, PMPCB, RESF1,
THAP6, ASIC4, DYNAP, MIA3, ZSCAN20, FANCM, TAC1, CHST7, VWA2, LOC105378220, CISD1, CLIC5, TENT2, LPL, KRT25, SAXO1, RRAGA, DEFB110, OR4F17, GZMK, FKBP3, MMP12, TSPAN13, MTRF1, CCDC184,
DSG3, RBM14-RBM4, ZPLD1, KRTAP19-6, PLXNA4, CDC5L, CCDC7, RBM46, OR10D3, SH3BGRL, HMGN5, PTPRU, COMMD10, KBTBD11, IQCF5, OR10S1, WBP2NL, DDX59-AS1, OR4D6, FUT5, STRADB, CEP128, DISP1, SMR3A, OR10A2,
JAGN1, ARRDC3, PITRM1, HSD17B2, PCNX1, ZFHX4, MYL6B, OR52D1, MTUS2, GPATCH2L, KANSL3, TNFSF15, FER1L5, CCDC83, CDK14, CFTR, ACSF3, ARHGEF26, NLRP4, LYPLAL1, PLD3, STX19, ZSCAN5C, ERVV-2, PAK4,
ARB2A, OR56A4, LRRC28, DRD3, A2ML1, RNF185, OR2L2, SPX, H2AC4, UGT2A2, SLC38A9, PABPC5, CDH12, ZMAT2, ARHGAP18, TRIM73, FAM8A1, PHLPP1, F13B, FABP7, SDF2L1, SOX4, LIX1, TLR7, TMEM179,
CAPN13, KCNJ3, PCDH18, OSTN, GZMH, ANKEF1, SHROOM3, UPF3B, PRKG2, OR11H4, GPHN, OR5P2, GPR75, KRTAP8-1, DEFB114, OR2J2, SH2D4B, PNN, EHBP1, GKN1, TOGARAM2, NPM3, NDNF, RBMXL2, NOL6,
TINAGL1, KRTAP1-4, SEMG1, AARSD1, ELMO2, TAS2R40, EFCAB13, CWF19L1, RAB37, CAP1, CLCN3, OR1L3, KDM8, ZBTB37, BRIX1, DCN, ATF4, DEFB130A, DEFB130B, VIM, PCDHA1, H1-4, UTP6, KLHL8, IL20RB,
ITFG1, IL18R1, WDR54, ZNF852, EVA1C, SCYGR2, DCLK2, ABCA10, ADAM28, PIAS1, DPPA3, FABP9, LIPJ, FAM174A, LY6S, NR3C1, APBB1IP, ARPP21, COQ8A, LYZ, TLR10, NBDY, OR4A16, ZMYM4, ADRA1B,
XRCC5, MGAT4C, CFAP73, LTBP1, HSPA1B, ANKRD37, SFT2D2, SELENOP, COQ5, NDUFB4, OR10K2, OBI1, RRP15, BNIP3, EPCIP, ARHGAP5, TUSC3, KRTAP19-3, POFUT3, ELP4, KICS2, PRR27, KIAA0825, OR2J1, KDM4A,
OR10W1, MGP, SLC38A3, MAPK4, OR1S1, CLEC4E, PMM2, ERI2, PCNX4, TMEM252, VWA5A, KLHL41, CNTN5, SLC2A12, GIMD1, ZDHHC22, SMARCAD1, RPS27, OCSTAMP, SSTR1, ACSM2A, PDXDC1, LRIG3, IGSF6, SEMA6B,
OR4P4, OR6C65, CLDN22, MTAP, HAUS2, LRRC57, SPICP3, OR12D2, PGAP1, IFNG, SERPINI2, DNAJB13, PACRGL, SH3GL2, OPN1MW3, OR2J3, TAS2R10, TEX13D, CDC16, TBC1D8B, RLN2, MORF4L1, ASAH2, EVX2, CMTM8,
SLC4A1, TRAK2, ZC3HAV1, TMPRSS7, OR2A5, PADI3, DMAP1, GHRHR, APPL2, MYO1B, SLC39A13, CADPS2, GLIPR1L2, CD163, TARP, VSTM4, CEP85L, AP1AR, ZPBP, GOLGA1, PCDHB3, PLGLB1, RPL9, UGGT2, CASP1,
STXBP3, IL31RA, OR11H6, AMTN, ATP13A3, THRB, H2AC25, BPY2C, SSU72L3, MIOS, TMEM156, UBAP1L, MRPL54, INPP5F, COL6A5, ATP1B2, OR4L1, CAPZA2, CXXC4, GJA1, CABP5, TMC5, OR5F1, ABCB11, GKN2,
MSH4, CCDC91, PCDHB1, CELF5, CHURC1, OR5I1, CNTNAP2, TRIM51G, H4C7, TNFAIP3, KPRP, MAP2K5-DT, SAC3D1, BTG4, HLA-DQB2, JAK2, BMP15, OOSP4B, DEFA4, IARS2, CCR8, STAT4, BUB1, CENPI, ADD3,
CRTAP, KRTAP6-3, IGFL1, OR10A3, COX6A2, CPT2, GOLGA6L9, MRAS, PRPS1L1, GRIA1, OR5AS1, OR5K2, STAB2, PIGA, SPTLC3, GOLGA6D, ZNF770, GOLT1A, NBAS, ANGPTL1, OR7G2, TRPC6, ZNF718, PENK, UGT2A1,
OR2AT4, APOBEC3A_B, REG3A, INO80C, LNP1, TOMM70, GLYATL3, TRIM21, OR8J2, MERTK, ZSWIM8, AREG, KCNU1, SKOR2, TCN1, HIKESHI, SYNGR1, KLRC4-KLRK1, DLC1, GOLGA8Q, GOLGA8N, OR1L1, OR1D5, OR4N2, GET1,
VPS45, CR1, RCBTB2, OTX2, KDM1A, TEX46, ZNF385C, SLC17A3, TMED6, LEAP2, ADH1B, PPIAL4D, PPIAL4G, PPIAL4H, ACRV1, TSBP1, OR51E2, OR51C1, ESM1, SULF1, UBR4, ITGAV, OR7D4, CYBB, PLAAT1,
RNF24, RFTN2, TRPM3, KLRB1, LYG2, IL21, LARGE1, DNPEP, LGALS9C, BAG2, RAI1, EIF2S3B, CTIF, TECTB, CD36, ACOD1, AK5, CALHM5, GALNT5, C1D, OR8G3, SNAPIN, OR10A4, HDLBP, ISY1-RAB43,
SGPL1, DIPK2B, IFNA6, TAS2R31, SGCD, COX7C, IL36RN, POLR3G, LGALS13, ZNF418, PTPRF, DCAF8, TNMD, OR8D4, SLC9A9, KRTAP3-3, C1GALT1, VCF1, ARHGEF11, UBE2NL, ELAVL1, CRYGS, OR51V1, ZKSCAN8, FER,
ZNF85, NOSTRIN, TAS2R43, GLCE, SLC22A7, SLC38A6, TRMT5, SLC11A2, MLPH, RBM27, USP13, KRTAP13-4, MARS2, SHOC2, GFRA1, GABRR2, ZNF585A, WDR74, SASH1, MINAR2, OR6C6, FBXO38, PTPRQ, SLC6A19, FPR1,
SLC10A5, NPNT, PLOD3, PTPMT1, DCTN3, KLHL10, COL14A1, ARRDC4, ABCD3, INSL4, BLOC1S4, VPS72, PROSER1, OR10A7, MYO3A, PRAMEF26, LCE2B, AAR2, NDUFAF5, MROH2A, MMP2, RPF1, CFAP54, OR13H1, WASHC4,
ZNF536, HEATR6, OR4K15, RUSC1, TMEM255B, CHURC1-FNTB, ENTREP1, FMO3, IL27, CD274, MRPS21, BRIP1, AMBN, BCL2A1, PPP1R37, CYP4Z1, SPMIP11, S100A7A, LPP, TAF6L, OVCH2, ALG9, NEU3, CXCR5, PLAT,
CEP350, FAM135A, LUZP2, NRXN1, OLAH, LZIC, NMNAT1, DTHD1, ZNF174, ZSCAN32, DAAM1, HOXD9, MUC21, WDR26, EFCAB9, CELA2B, BMP8A, CARD6, TCEAL6, USP43, GPR22, TM4SF4, MROH2B, SLC7A8, ZNF285,
HAVCR1, CMC4, GLCCI1, MBOAT4, RHAG, IFNE, C3AR1, SNRNP70, KRTAP15-1, CCT3, FKBP7, NHLH2, CRYGC, CDC27, SPRY3, TSHR, IGF1, USP54, IRF2-DT, IL17F, OR5J2, DEFB113, EGFL6, FCSK, OR5B21,
KRTAP22-1, FARSB, SLC6A15, SLC25A28, PCDHB4, RND3, FGL2, AWAT1, PTPN20, MYH2, ANTXRL, OR1S2, OPN5, FBXL5, ZBED11, IL18RAP, CLDN14, ZNF804A, TAS1R2, ARL5C, CRISP1, OR52K1, OR5D18, NUF2, MYRFL,
PPP2R3A, NMS, KANSL1, TATDN3, PDE8B, ASB14, JAM2, FCGR1A, ZFC3H1, MIOX, ROBO2, OR5AK2, GPR55, PHEX, ALG13, TFF3, ADGRF5, CCNG1, TGIF2LX, MS4A4A, PYGO2, CTAGE8, OR2A25, FXR1, ITPR3,
DPP10, TRIM64, METTL2A, METTL2B, GOLGA6L22, CCPG1, CRBN, ST6GALNAC1, PIERCE2, GOLGA6L25, WASF3, TCEANC2, ELP3, UBQLNL, TRA2A, SLC35G2, IFI16, PEX7, CHMP2B, OR5A2, PEX19, SEPTIN2, RNF182, ZKSCAN3, DHRS7B,
FAM114A2, MFAP3, OR5H14, OR5T1, MS4A6A, OR6Y1, ABRAXAS1, OR7A5, OR7C1, GNRHR, PRPH2, ZNF571, NUDT12, IL12RB2, CSNK2A3, MSRB3, SEPSECS, CST5, ATXN1L, LRRN3, GNAT3, YTHDC2, PATE2, NIPSNAP3A, H2BC4,
PTPN13, TMEM219, CAMLG, OR10G8, MRPL48, EPC1, SEMA6D, BAALC, PDHA2, FAM43B, MRPL47, NDUFB5, MYH10, CCNB3, ERMARD, DYNLT2, MBIP, PACRG, OR4N4C, TAS2R50, ETV2, SAA4, ANKS4B, CSN1S1, FGA,
PATE1, KLK11, TMEM17, ACSM4, SIGLEC16, TAS2R8, VANGL2, KRTAP21-3, OR10K1, IFNA1, NMT1, DAW1, DUSP22, PGLYRP2, ST18, M1AP, OR5D14, WDR11, FBXO15, MMP9, UTP14C, GLRA2, MSX2, RPL31, IDI2,
RGS1, BTN1A1, TRPA1, NOBOX, MACC1, FIP1L1, MYH1, BCHE, TIMP4, BCLAF1, SYT12, FAM170A, PCDHB14, MS4A1, ERCC2, IGSF23, A1CF, PARP15, RPL17-C18orf32, KRTAP20-4, SLC15A5, PPP1R16B, XAGE2, NPIPB11, MAPK6,
LIPH, TRIM49, ZNF22, COQ3, CMC2, PRR23D2, TAS2R30, TAFA1, GULP1, CDC73, OR2T10, PAFAH1B1, TBR1, CARD8, PM20D2, UQCRHL, ICE1, TAS2R1, TDRD15, CEBPZOS, HAUS6, GRM3, AIF1, ACTR3B, TM4SF1,
VTA1, SLC7A11, CNBD1, OR9K2, GSDMC, TVP23C-CDRT4, TFB1M, CFAP126, TMEM176A, NAALADL2, PCDHB7, WDR3, CHGA, ZCCHC7, RTL1, SYT9, POFUT4, CR2, ZNF253, GUCY2D, EPHA3, DLG1, MYH8, KBTBD2, IARS1,
GPR183, SMIM12, TGM2, PCDHA8, CYRIA, PELI2, NUBP2, OSBPL1A, ADH1A, HSD17B13, GNG10, ZBTB38, EIPR1, PDE6C, EXOC1, CD84, DEFB103A, OR5B12, AP3B1, IL19, COL28A1, DNASE2B, ITGAM, KLRF1, CCDC28A,
IL15, LAMA4, NRG1, CST7, E2F5, TMEM254, SLC25A52, DCAF11, SMIM47, ANKH, OR13C5, PYY, NAGS, CFAP300, HERC6, FAM110B, GJA10, OR10A6, GRHL3, MOGAT1, CAMSAP2, SP8, AARD, TFEC, MARCHF9,
STK16, GLB1L, PFKFB2, URI1, HEATR5B, GPATCH11, TEX11, FNDC4, MAP4K5, NELL2, PTGS1, UNC79, AGBL5, KCNH8, CSDE1, OR13C2, RGS20, SVIP, OR5P3, ATP10D, BBS1, KLRC1, ATP13A1, CCDC172, IFI35,
GNG8, PTPRN2, COX18, IGSF8, MTR, SMPD1, ZDHHC13, PPARGC1A, RNF138, CCDC80, NME5, MT1HL1, GSTA5, GPR150, VDAC2, ZMYND15, DLL3, PER2, IFNA7, IFNA4, IFNA10, IFNA16, ADH1C, CATSPER3, OR2K2,
CTXN2, SOAT1, NNAT, OR6N1, RBM41, PPBP, HELT, ANKRD53, FAM209A, FETUB, OR6C4, GBP5, OR8H3, RTL9, LRIF1, OXT, PHKA1, ZNF558, MBD3L1

Link: https://ncbi.nlm.nih.gov/gene/157848
